GO term: positive regulation of gastrulation
Species: Danio rerio
Database: Gene Ontology annotations
Description: Any process that activates or increases the frequency, rate or extent of gastrulation.
Identifier: GO:2000543
Parent terms: is a regulation of gastrulation; is a positive regulation of embryonic development
Regulates: positively regulates gastrulation
Aspect: biological process
Evidence codes: IMP mutant phenotype; ISS sequence or structural similarity

Genes annotated directly (3):
- lhx1a (LIM homeobox 1a): involved in, ISS
- rack1 (receptor for activated C kinase 1): involved in, IMP PMID:21262816
- tenm4 (teneurin transmembrane protein 4): involved in, ISS
